Organism: Drosophila melanogaster
Source: FlyEnrichr library GO Biological Process GeneRIF
Set type: genes linked to the term through PubMed papers that mention both

Genes (16):
crb, rictor, Akt, Buffy, Sin1, sktl, trc, Pi3K92E, l(2)gl, Atg1, tau, wdb, mtm, mTor, Atg13, Synd

Set: phosphatidylinositol phosphorylation (GO:0046854)
